transcription initiation at RNA polymerase III promoter
Candida dubliniensis CD36, Gene Ontology annotations

A transcription initiation process that takes place at a RNA polymerase III gene promoter. Transfer RNAs (tRNA) genes, as well as some other non-coding RNAs, are transcribed by RNA polymerase III.

Identifier: GO:0006384
Synonyms: transcription initiation from Pol III promoter; transcription initiation from RNA polymerase III promoter
Parent terms: is a DNA-templated transcription initiation; part of transcription by RNA polymerase III
Aspect: biological process
Evidence codes: IEA electronic annotation

Genes annotated directly: acts upstream of or within, IEA (6):
- BRF1 (transcription factor TFIIIB subunit)
- CD36_10240 (transcription factor TFIIIC subunit)
- CD36_41800 (transcription factor TFIIIC subunit)
- CD36_44210 (transcription factor TFIIIC subunit)
- PZF1 (Pzf1p)
- TFC4 (transcription factor TFIIIC subunit)
